C-fiber (GO:0044299)
Mus musculus, miEAA, GO Annotations indirect mature

microRNAs (2):
mmu-miR-122-5p, mmu-miR-33-5p
